Gene list: map1a
Species: Homo sapiens
Database: Harmonizome dataset GeneRIF Biological Term Annotations
Description: microtubule-associated protein 1A. This gene encodes a protein that belongs to the microtubule-associated protein family. The proteins of this family are thought to be involved in microtubule assembly, which is an essential step in neurogenesis. The product of this gene is a precursor polypeptide that presumably undergoes proteolytic processing to generate the final MAP1A heavy chain and LC2 light chain. Expression of this gene is almost exclusively in the brain. Studies of the rat microtubule-associated protein 1A gene suggested a role in early events of spinal cord development. [provided by RefSeq, Jul 2008] (NCBI Entrez Gene Database, 4130)
Set type: biological term
Association: gene-biological term associations from literature-supported statements describing functions of genes
Measurement: association by literature curation

Genes (9):
MAP1S, RAPGEF3, RFX3, MAP1A, RAP1A, MAP1B, RAPGEF4, SPP1, RFX1
